Organism: Candida albicans SC5314
Source: Gene Ontology annotations
Aspect: biological process
Evidence codes: IMP mutant phenotype

Genes annotated directly (2):
- MKC1 (mitogen-activated serine/threonine-protein kinase): acts upstream of or within, IMP PMID:37377417
- ARV1 (sterol homeostasis protein): acts upstream of or within, IMP PMID:40801327

GO term: regulation of chitin biosynthetic process
Any process that modulates the frequency, rate or extent of the chemical reactions and pathways resulting in the formation of chitin.
Identifier: GO:0032883
Synonyms: regulation of chitin anabolism; regulation of chitin formation; regulation of chitin synthesis
Parent terms: is a regulation of chitin metabolic process; is a regulation of polysaccharide biosynthetic process
Regulates: regulates chitin biosynthetic process
